Toe syndactyly
Homo sapiens, Human Phenotype Ontology gene annotations

Webbing or fusion of the toes, involving soft parts only or including bone structure. Bony fusions are referred to as "bony" Syndactyly if the fusion occurs in a radio-ulnar axis. Fusions of bones of the toes in a proximo-distal axis are referred to as "Symphalangism".

Identifier: HP:0001770
Synonyms: Foot syndactyly; Fused toes; Syndactyly of feet; Syndactyly of toes; Webbed toes
Parent terms: is a Syndactyly; is a Abnormal toe morphology
Child terms with annotated genes: 1-3 toe syndactyly (1); 2-3 toe syndactyly (97); 4-5 toe syndactyly (16); 3-4 toe syndactyly (7); Cutaneous syndactyly of toes (51); 1-2 toe syndactyly (4); 1-4 toe syndactyly (1); 1-5 toe syndactyly (1); 2-4 toe syndactyly (5); 2-5 toe syndactyly (4); 3-5 toe syndactyly (1)

Genes with this phenotype in their diseases (137):
- APC (APC regulator of Wnt signaling pathway): Cenani-Lenz syndrome (ORPHA:3258, frequent)
- ARHGAP31 (Rho GTPase activating protein 31): Adams-Oliver syndrome 1 (OMIM:100300)
- ARL6IP6 (ARF like GTPase 6 interacting protein 6): Cutis marmorata telangiectatica congenita (ORPHA:1556, occasional)
- ATP6V1B2 (ATPase H+ transporting V1 subunit B2): autosomal dominant deafness - onychodystrophy syndrome (OMIM:124480)
- B3GLCT (beta 3-glucosyltransferase): Peters plus syndrome (ORPHA:709, frequent)
- BCR (BCR activator of RhoGEF and GTPase): Distal 22q11.2 microdeletion syndrome (ORPHA:261330, occasional)
- BHLHA9 (basic helix-loop-helix family member a9): Mesoaxial synostotic syndactyly with phalangeal reduction (ORPHA:157801, very frequent)
- BMP4 (bone morphogenetic protein 4): microphthalmia with brain and digit anomalies (OMIM:607932)
- BMS1 (BMS1 ribosome biogenesis factor): Aplasia cutis congenita (ORPHA:1114, occasional)
- BRCA1 (BRCA1 DNA repair associated): Fanconi anemia (ORPHA:84, occasional)
- BRCA2 (BRCA2 DNA repair associated): Fanconi anemia (ORPHA:84, occasional)
- BRD4 (bromodomain containing 4): Cornelia de Lange syndrome (ORPHA:199, very frequent)
- BRIP1 (BRCA1 interacting DNA helicase 1): Fanconi anemia (ORPHA:84, occasional)
- CCNQ (cyclin Q): syndactyly-telecanthus-anogenital and renal malformations syndrome (OMIM:300707, 6/6); Syndactyly-telecanthus-anogenital and renal malformations syndrome (ORPHA:140952, very frequent)
- CD96 (CD96 molecule): C syndrome (OMIM:211750); C syndrome (ORPHA:1308, occasional)
- CEP120 (centrosomal protein 120): Jeune syndrome (ORPHA:474, occasional)
- CPLANE1 (ciliogenesis and planar polarity effector complex subunit 1): orofaciodigital syndrome type 6 (OMIM:277170, 7/12)
- CRKL (CRK like proto-oncogene, adaptor protein): Distal 22q11.2 microdeletion syndrome (ORPHA:261330, occasional)
- CTCF (CCCTC-binding factor): CTCF-related neurodevelopmental disorder (OMIM:615502, 1/46)
- CUL4B (cullin 4B): X-linked intellectual disability, Cabezas type (ORPHA:85293, occasional)
- DACT1 (dishevelled binding antagonist of beta catenin 1): Townes-Brocks syndrome (ORPHA:857, occasional)
- DLL4 (delta like canonical Notch ligand 4): Aplasia cutis congenita (ORPHA:1114, occasional)
- DONSON (DNA replication fork stabilization factor DONSON): Meier-Gorlin syndrome 10 (OMIM:621528, 1/1)
- DYNC2H1 (dynein cytoplasmic 2 heavy chain 1): Jeune syndrome (ORPHA:474, occasional)
- DYNC2I1 (dynein 2 intermediate chain 1): Jeune syndrome (ORPHA:474, occasional)
- DYNC2I2 (dynein 2 intermediate chain 2): Jeune syndrome (ORPHA:474, occasional)
- DYNC2LI1 (dynein cytoplasmic 2 light intermediate chain 1): Jeune syndrome (ORPHA:474, occasional)
- EFNB1 (ephrin B1): craniofrontonasal syndrome (OMIM:304110)
- EN1 (engrailed homeobox 1): ENDOVE SYNDROME, LIMB-BRAIN TYPE (OMIM:619218, 1/1)
- ERCC4 (ERCC excision repair 4, endonuclease catalytic subunit): Fanconi anemia (ORPHA:84, occasional)
- ESCO2 (establishment of sister chromatid cohesion N-acetyltransferase 2): Juberg-Hayward syndrome (ORPHA:2319, frequent)
- FAAP100 (FA core complex associated protein 100): Fanconi anemia (ORPHA:84, occasional)
- FANCA (FA complementation group A): Fanconi anemia (ORPHA:84, occasional)
- FANCB (FA complementation group B): Fanconi anemia (ORPHA:84, occasional)
- FANCC (FA complementation group C): Fanconi anemia (ORPHA:84, occasional)
- FANCD2 (FA complementation group D2): Fanconi anemia (ORPHA:84, occasional)
- FANCE (FA complementation group E): Fanconi anemia (ORPHA:84, occasional)
- FANCF (FA complementation group F): Fanconi anemia (ORPHA:84, occasional)
- FANCG (FA complementation group G): Fanconi anemia (ORPHA:84, occasional)
- FANCI (FA complementation group I): Fanconi anemia (ORPHA:84, occasional)
- FANCL (FA complementation group L): Fanconi anemia (ORPHA:84, occasional)
- FANCM (FA complementation group M): Fanconi anemia (ORPHA:84, occasional)
- FBXO11 (F-box protein 11): intellectual developmental disorder with dysmorphic facies and behavioral abnormalities (OMIM:618089, 1/20)
- FGF10 (fibroblast growth factor 10): Lacrimoauriculodentodigital syndrome (ORPHA:2363, occasional)
- FGFR1 (fibroblast growth factor receptor 1): Pfeiffer syndrome type 1 (ORPHA:93258, frequent)
- FGFR2 (fibroblast growth factor receptor 2): Apert syndrome (ORPHA:87, very frequent); Pfeiffer syndrome type 3 (ORPHA:93260, frequent); Pfeiffer syndrome type 1 (ORPHA:93258, frequent); 5 more
- FGFR3 (fibroblast growth factor receptor 3): Lacrimoauriculodentodigital syndrome (ORPHA:2363, occasional)
- FIG4 (FIG4 phosphoinositide 5-phosphatase): Yunis-Varon syndrome (OMIM:216340)
- FLI1 (Fli-1 proto-oncogene, ETS transcription factor): Jacobsen syndrome (ORPHA:2308, frequent)
- FLNA (filamin A): otopalatodigital syndrome type 2 (OMIM:304120); otopalatodigital syndrome type 1 (OMIM:311300)
- FRAS1 (Fraser extracellular matrix complex subunit 1): Fraser syndrome (ORPHA:2052, frequent)
- FREM2 (FRAS1 related extracellular matrix 2): Fraser syndrome (ORPHA:2052, frequent)
- GJA1 (gap junction protein alpha 1): Oculodentodigital dysplasia (ORPHA:2710, very frequent)
- GLI3 (GLI family zinc finger 3): Pallister-Hall syndrome (ORPHA:672, frequent); Greig cephalopolysyndactyly syndrome (ORPHA:380, frequent); Pallister-Hall syndrome (OMIM:146510, occasional)
- GNA11 (G protein subunit alpha 11): Cutis marmorata telangiectatica congenita (ORPHA:1556, occasional)
- GPC3 (glypican 3): Simpson-Golabi-Behmel syndrome (ORPHA:373, frequent)
- GPC4 (glypican 4): Simpson-Golabi-Behmel syndrome (ORPHA:373, frequent)
- GRIP1 (glutamate receptor interacting protein 1): Fraser syndrome (ORPHA:2052, frequent)
- H3-3A (H3.3 histone A): Bryant-Li-Bhoj neurodevelopmental syndrome 1 (OMIM:619720, 3/33)
- HDAC4 (histone deacetylase 4): 2q37 microdeletion syndrome (ORPHA:1001, frequent)
- HDAC8 (histone deacetylase 8): Cornelia de Lange syndrome 5 (OMIM:300882); Cornelia de Lange syndrome (ORPHA:199, very frequent)
- HOXD13 (homeobox D13): Brachydactyly-syndactyly, Zhao type (ORPHA:93409, very frequent)
- IFT140 (intraflagellar transport 140): Jeune syndrome (ORPHA:474, occasional)
- IFT172 (intraflagellar transport 172): Jeune syndrome (ORPHA:474, occasional)
- IFT80 (intraflagellar transport 80): Jeune syndrome (ORPHA:474, occasional)
- IQSEC2 (IQ motif and Sec7 domain ArfGEF 2): Microduplication Xp11.22p11.23 syndrome (ORPHA:217377, frequent)
- IRF6 (interferon regulatory factor 6): Autosomal dominant popliteal pterygium syndrome (ORPHA:1300, very frequent)
- ITGB4 (integrin subunit beta 4): Aplasia cutis congenita (ORPHA:1114, occasional)
- KCNJ2 (potassium inwardly rectifying channel subfamily J member 2): Andersen-Tawil syndrome (OMIM:170390)
- KIAA0753 (KIAA0753): Jeune syndrome (ORPHA:474, occasional)
- KIF7 (kinesin family member 7): acrocallosal syndrome (OMIM:200990, frequent)
- LMBR1 (limb development membrane protein 1): Syndactyly type 4 (ORPHA:93405, frequent); Laurin-Sandrow syndrome (ORPHA:2378, very frequent)
- LRP4 (LDL receptor related protein 4): Cenani-Lenz syndrome (ORPHA:3258, frequent)
- MAD2L2 (mitotic arrest deficient 2 like 2): Fanconi anemia (ORPHA:84, occasional)
- MAPK1 (mitogen-activated protein kinase 1): Distal 22q11.2 microdeletion syndrome (ORPHA:261330, occasional)
- MAU2 (MAU2 sister chromatid cohesion factor): Cornelia de Lange syndrome (ORPHA:199, very frequent)
- MEF2C (myocyte enhancer factor 2C): 5q14.3 microdeletion syndrome (ORPHA:228384, occasional)
- MEGF8 (multiple EGF like domains 8): Carpenter syndrome (ORPHA:65759, obligate)
- MIR17HG (miR-17-92a-1 cluster host gene): Feingold syndrome type 2 (ORPHA:391646, frequent)
- MRPS28 (mitochondrial ribosomal protein S28): combined oxidative phosphorylation deficiency 47 (OMIM:618958, 1/1)
- MYCN (MYCN proto-oncogene, bHLH transcription factor): Feingold syndrome type 1 (ORPHA:391641, very frequent)
- NECTIN1 (nectin cell adhesion molecule 1): Cleft lip/palate-ectodermal dysplasia syndrome (ORPHA:3253, very frequent)
- NEK9 (NIMA related kinase 9): Nevus comedonicus syndrome (ORPHA:64754, occasional)
- NIPBL (NIPBL cohesin loading factor): Cornelia de Lange syndrome (ORPHA:199, very frequent); Cornelia de Lange syndrome 1 (OMIM:122470, 3/7)
- NOG (noggin): Stapes Ankylosis with Broad Thumbs and Toes (OMIM:184460, frequent)
- NR4A2 (nuclear receptor subfamily 4 group A member 2): Developmental delay-language impairment-dopa responsive dystonia-parkinsonism syndrome due to 2q24 microdeletion (ORPHA:1617, very frequent)
- NXN (nucleoredoxin): Autosomal recessive Robinow syndrome (ORPHA:1507, occasional)
- OTUD6B (OTU deubiquitinase 6B): Early-onset seizures-distal limb anomalies-facial dysmorphism-global developmental delay syndrome (ORPHA:505237, occasional)
- PALB2 (partner and localizer of BRCA2): Fanconi anemia (ORPHA:84, occasional)
- PHGDH (phosphoglycerate dehydrogenase): Neu-Laxova syndrome 1 (OMIM:256520)
- PIGY (phosphatidylinositol glycan anchor biosynthesis class Y): hyperphosphatasia with impaired intellectual development syndrome 6 (OMIM:616809, 1/2)
- PIK3CA (phosphatidylinositol-4,5-bisphosphate 3-kinase catalytic subunit alpha): Megalencephaly-capillary malformation-polymicrogyria syndrome (ORPHA:60040, very frequent)
- PLEC (plectin): Aplasia cutis congenita (ORPHA:1114, occasional)
- POLR3GL (RNA polymerase III subunit GL): short stature, oligodontia, dysmorphic facies, and motor delay (OMIM:619234, 3/3)
- PORCN (porcupine O-acyltransferase): focal dermal hypoplasia (OMIM:305600)
- PSAT1 (phosphoserine aminotransferase 1): Neu-Laxova syndrome 2 (OMIM:616038, 7/12)
- PUM1 (pumilio RNA binding family member 1): neurodevelopmental disorder with motor abnormalities, seizures, and facial dysmorphism (OMIM:620719, 1/1)
- RAB23 (RAB23, member RAS oncogene family): Carpenter syndrome (ORPHA:65759, obligate); RAB23-related Carpenter syndrome (OMIM:201000)
- RAD21 (RAD21 cohesin complex component): Cornelia de Lange syndrome (ORPHA:199, very frequent)
- RAD51 (RAD51 recombinase): Fanconi anemia (ORPHA:84, occasional)
- RAD51C (RAD51 paralog C): Fanconi anemia (ORPHA:84, occasional)
- RAI1 (retinoic acid induced 1): Smith-Magenis syndrome (ORPHA:819, frequent)
- RFWD3 (ring finger and WD repeat domain 3): Fanconi anemia (ORPHA:84, occasional)
- RIPK4 (receptor interacting serine/threonine kinase 4): Bartsocas-Papas syndrome (ORPHA:1234, very frequent)
- ROR2 (ROR family WNT receptor 2): Autosomal recessive Robinow syndrome (ORPHA:1507, occasional)
- RPL10 (ribosomal protein L10): X-linked intellectual disability-cerebellar hypoplasia-spondylo-epiphyseal dysplasia syndrome (ORPHA:459070, occasional)
- SALL1 (spalt like transcription factor 1): Townes-Brocks syndrome (ORPHA:857, occasional)
- SALL4 (spalt like transcription factor 4): Acro-renal-ocular syndrome (ORPHA:959, occasional)
- SC5D (sterol-C5-desaturase): Lathosterolosis (ORPHA:46059, frequent)
- SCNM1 (sodium channel modifier 1): orofaciodigital syndrome 19 (OMIM:620107, 4/4)
- SF3B4 (splicing factor 3b subunit 4): Nager acrofacial dysostosis (OMIM:154400)
- SHH (sonic hedgehog signaling molecule): Syndactyly type 4 (ORPHA:93405, frequent)
- SIN3A (SIN3 transcription regulator family member A): chromosome 15q24 deletion syndrome (OMIM:613406, 1/11)
- SLX4 (SLX4 structure-specific endonuclease subunit): Fanconi anemia (ORPHA:84, occasional)
- SMAD2 (SMAD family member 2): congenital heart defects, multiple types, 8, with or without heterotaxy (OMIM:619657, 1/2)
- SMC1A (structural maintenance of chromosomes 1A): Cornelia de Lange syndrome (ORPHA:199, very frequent)
- SMC3 (structural maintenance of chromosomes 3): Cornelia de Lange syndrome 3 (OMIM:610759, 4/14); Cornelia de Lange syndrome (ORPHA:199, very frequent)
- SMO (smoothened, frizzled class receptor): congenital hypothalamic hamartoma syndrome (OMIM:241800, 1/2); Curry-Jones syndrome (ORPHA:1553, frequent)
- SMOC1 (SPARC related modular calcium binding 1): Microphthalmia with limb anomalies (ORPHA:1106, very frequent); microphthalmia with limb anomalies (OMIM:206920)
- TBC1D32 (TBC1 domain family member 32): orofaciodigital syndrome IX (OMIM:258865)
- TBR1 (T-box brain transcription factor 1): Developmental delay-language impairment-dopa responsive dystonia-parkinsonism syndrome due to 2q24 microdeletion (ORPHA:1617, very frequent)
- TBX22 (T-box transcription factor 22): Abruzzo-Erickson syndrome (ORPHA:921, occasional)
- TCTN3 (tectonic family member 3): orofaciodigital syndrome IV (OMIM:258860)
- TFAP2B (transcription factor AP-2 beta): Char syndrome (ORPHA:46627, occasional)
- TP63 (tumor protein p63): ectrodactyly, ectodermal dysplasia, and cleft lip-palate syndrome 3 (OMIM:604292); ADULT syndrome (OMIM:103285); ADULT syndrome (ORPHA:978, very frequent); 2 more
- TSHZ3 (teashirt zinc finger homeobox 3): 19q13.11 microdeletion syndrome (ORPHA:217346, frequent)
- TTC21B (tetratricopeptide repeat domain 21B): Jeune syndrome (ORPHA:474, occasional)
- TWIST1 (twist family bHLH transcription factor 1): Saethre-Chotzen syndrome (OMIM:101400)
- TWIST2 (twist family bHLH transcription factor 2): ablepharon macrostomia syndrome (OMIM:200110, occasional); Ablepharon macrostomia syndrome (ORPHA:920, occasional)
- UBA2 (ubiquitin like modifier activating enzyme 2): Aplasia cutis congenita (ORPHA:1114, occasional)
- UBE2T (ubiquitin conjugating enzyme E2 T): Fanconi anemia (ORPHA:84, occasional)
- WDR19 (WD repeat domain 19): Jeune syndrome (ORPHA:474, occasional)
- WLS (Wnt ligand secretion mediator): Zaki syndrome (OMIM:619648, 5/7)
- WNT10B (Wnt family member 10B): split hand-foot malformation 6 (OMIM:225300)
- WNT7A (Wnt family member 7A): Fuhrmann syndrome (OMIM:228930, frequent)
- XRCC2 (X-ray repair cross complementing 2): Fanconi anemia (ORPHA:84, occasional)
- ZNF699 (zinc finger protein 699): DEGCAGS syndrome (OMIM:619488, 3/13)

Genes in whose patients this phenotype was looked for and not seen (4):
- MAU2 : Cornelia de Lange syndrome 7 (OMIM:621570, 0/13)
- MYCN : Megalencephaly-Polydactyly Syndrome (OMIM:620748, 0/3)
- LEF1 : Ectodermal dysplasia 17 with or without limb malformations (OMIM:621224, 0/1)
- GJA1 : syndactyly type 3 (OMIM:186100, 0/9)

Further genes annotated to more specific terms (121):
ADNP, ALDH1A2, AP1G1, APC2, ARCN1, ARMC9, ATP9A, BBS7, BCOR, BMP2, BMPR1B, CACNA1C, CAMTA1, CDC45, CDH3, CEP55, CERT1, CILK1, CKAP2L, CLCF1, CNOT2, CNTNAP1, CREBBP, CRNKL1, CSGALNACT1,
DDX11, DDX6, DEAF1, DHCR7, DYRK1A, EBF3, EBP, EP300, FAT4, FBXW11, FDFT1, FEM1B, FGF16, FGF9, GABRA3, GDF5, GNE, GTF3C3, H4C9, HEPHL1, HYAL2, IFT43, IL11RA, IQCE, ITPR1,
JARID2, JKAMP, KCNJ5, KCTD1, KDM5A, KDM6B, KMT2A, KMT2B, LEF1, LRRC8C, MAB21L2, MAN1B1, MAP3K20, MAPRE2, MCTP2, MECP2, MED25, MEIS2, MYH8, MYRF, NBN, NECTIN4, NEDD4L, NSD1, NSDHL,
NSUN2, PDE6D, PHIP, PLAAT3, POLR3A, PRKD1, PSMD12, PUF60, RALA, RBBP8, RBPJ, RHOA, RNU5B-1, RNU6ATAC, SATB1, SCARF2, SHANK3, SHMT2, SIK3, SLC12A2, SLC12A6, SLC13A1, SLC39A8, SMAD4, SMARCAD1,
SOX5, STAG1, SVBP, SYT1, TAF4, TBCK, TBX15, TELO2, TM2D3, TMEM231, TOP2B, TRA2B, TRIO, TRMT5, TRRAP, TTI2, TXNL4A, UBE2A, WDPCP, ZMIZ1, ZRSR2
